# PGK2

Organism: Homo sapiens
Source: Enrichr library BioPlex 2017
Set type: proteins that physically interact with the named protein or belong to its complex
Resource: http://bioplex.hms.harvard.edu/

Genes (20):
- ASPA (aspartoacylase)
- ESR1 (estrogen receptor 1)
- PRDM5 (PR/SET domain 5)
- ZCCHC12 (zinc finger CCHC-type containing 12)
- GARIN2 (golgi associated RAB2 interactor family member 2)
- AIFM3 (AIF family member 3)
- SYT1 (synaptotagmin 1)
- INTS10 (integrator complex subunit 10)
- SYT3 (synaptotagmin 3)
- SCMH1 (Scm polycomb group protein homolog 1)
- FLCN (folliculin)
- ZNF416 (zinc finger protein 416)
- SENP2 (SUMO specific peptidase 2)
- ZSCAN12 (zinc finger and SCAN domain containing 12)
- SPMIP4 (sperm microtubule inner protein 4)
- IP6K2 (inositol hexakisphosphate kinase 2)
- POF1B (POF1B actin binding protein)
- PGK1 (phosphoglycerate kinase 1)
- ENTPD7 (ectonucleoside triphosphate diphosphohydrolase 7)
- LRRC40 (leucine rich repeat containing 40)
